Organism: Mus musculus
Source: Gene Ontology annotations
Aspect: biological process
Evidence codes: ISO sequence orthology

Genes annotated directly (1):
- Mecp2 (methyl CpG binding protein 2): involved in, ISO

Further genes annotated to more specific terms (3):
Oprm1, Ppp1r9b, Adcy8

GO term: cellular response to isoquinoline alkaloid
Any process that results in a change in state or activity of a cell (in terms of movement, secretion, enzyme production, gene expression, etc.) as a result of an isoquinoline alkaloid stimulus. An isoquinoline alkaloid is any member of a group of compounds with the heterocyclic ring structure of benzo(c)pyridine which is a structure characteristic of the group of opium alkaloids.
Identifier: GO:0071317
Parent terms: is a response to isoquinoline alkaloid; is a cellular response to alkaloid
Child terms with annotated genes: cellular response to morphine (3)
